GO term: FAD transmembrane transport
Species: Rattus norvegicus
Database: Gene Ontology annotations
Description: The process in which flavin-adenine dinucleotide (FAD) is transported across a membrane. FAD forms the coenzyme of the prosthetic group of various flavoprotein oxidoreductase enzymes, in which it functions as an electron acceptor by being reversibly converted to its reduced form.
Identifier: GO:0035350
Synonyms: FAD membrane transport
Parent terms: is a FAD transport; is a nucleotide transmembrane transport
Child terms with annotated genes: mitochondrial FAD transmembrane transport (1)
Aspect: biological process
Evidence codes: IEA electronic annotation

Genes annotated directly (1):
- Slc25a17 (solute carrier family 25 member 17): involved in, IEA

Further genes annotated to more specific terms (1):
Slc25a32
